Organism: Homo sapiens
Source: CellMarker 2.0
Tissue: Fat pad
Condition: normal

Marker genes (9):
- ANPEP (alanyl aminopeptidase, membrane): reported as CD13; review (PMID 23881068)
- CD34 (CD34 molecule): review (PMID 23881068)
- CD44 (CD44 molecule (IN blood group)): review (PMID 23881068)
- ENG (endoglin): review (PMID 23881068)
- ITGB1 (integrin subunit beta 1): reported as CD29; review (PMID 23881068)
- NCAM1 (neural cell adhesion molecule 1): reported as CD56; review (PMID 23881068)
- NGFR (nerve growth factor receptor): reported as CD271; review (PMID 23881068)
- STRO-1: review (PMID 23881068)
- THY1 (Thy-1 cell surface antigen): reported as CD90; review (PMID 23881068)

Cell type: Mesenchymal stem cell, Fat pad
Cell Ontology: CL:0000134
Papers: Mesenchymal stem cells in joint disease and repair. Nature reviews. Rheumatology 2013 (PMID 23881068)
